pronuclear nuclear appearance defective early emb WBPhenotype:0001034
Caenorhabditis elegans, WormEnrichr library Phenotypes WormBase 2018

Set type: genes associated with a phenotype

Genes (29):
acs-3, atln-1, atn-1, baf-1, ima-2, imb-1, lmn-1, mel-28, memi-3, npp-1, npp-10, npp-11, npp-13, npp-19, npp-2, npp-22, npp-4, npp-6, npp-7, npp-8, npp-9, ooc-5, ran-1, ran-2, ran-3,
ran-4, samp-1, spcs-1, xpo-2
